Organism: Homo sapiens
Source: Human Reference Atlas ASCT+B tables
Organ: allen brain
References: Bakken, Trygve E et al. 2021. “Comparative Cellular Analysis of Motor Cortex in Human, Marmoset and Mouse.” Nature 598 (7879): 111–19. https://doi.org/10.1038/s41586-021-03465-8.; https://doi.org/10.1038/s41586-021-03465-8

Gene markers (3):
HPGD, RGS5, SPON1

Cell type: Inh L5-6 PVALB SST CRHR2, allen brain
Located in: Primary motor cortex
